# Biosynthesis of the N-glycan precursor (dolichol lipid-linked oligosaccharide LLO) and transfer to a nascent protein

Organism: Homo sapiens
Source: miEAA, miRPathDB Reactome mature

microRNAs (3):
hsa-miR-3680-5p, hsa-miR-4659a-5p, hsa-miR-4659b-5p
